# light-harvesting complex

Organism: Homo sapiens
Source: Enrichr library Jensen COMPARTMENTS
Set type: proteins located in a subcellular compartment
Resource: http://compartments.jensenlab.org/

Genes (184):
ACKR5, ADAM2, ADGRL4, AGPAT3, AGPAT4, AGPAT5, AKR1C3, ALLC, AP1S1, AP2B1, AP2S1, APC2, ARHGEF4, ARPP21, ATP5F1E, ATP6V1H, BFSP2, BLVRB, BMPR2, C1QTNF3, CA1, CAB39, CACNA1A, CACNB3, CACNB4,
CARS1, CAVIN2, CBX8, CDIPT, CER1, CGA, CHRDL2, CHRNB2, CLDN4, CLINT1, CLTB, COL2A1, COLGALT1, CPA1, CPA2, CPE, CPEB1, CPOX, CPQ, CPSF4, CSN2, CSNK1G3, CTDP1, CTRC, CXXC5,
CYP1A2, CYP24A1, CYP26A1, CYP2C18, CYP2C19, CYP2C9, CYP2D6, CYP3A4, DCLK3, DECR1, DLL1, DNPH1, DYNLL1, EFS, ENDOU, EPHB2, ETHE1, F2, FAAH, FDPS, FDXR, FEN1, FES, FHL2, FKBP10,
FYRD1, GGT1, GGT2P, GNAL, GPR15, GPR152, GREM1, GSX1, GZMK, GZMM, HACD3, HAND2, HOXC6, HPSE, HRH2, HSPD1, IGSF8, IMPACT, ISL1, KRT10, KRT23, LBX1, LCP1, LHB, LHPP,
LLGL1, LMOD1, LMX1A, LOX, LOXL1, LOXL2, LRP5, LRRC4C, LTBP3, ME1, ME3, MED4, MGAM, MIER1, MIR663A, MT-CYB, NAB1, NABP1, NCLN, NDUFS6, NINL, NLN, NME1-NME2, NPEPPS, OXA1L,
PC, PCOLCE, PDCL2, PECR, PES1, PGAP3, PHEX, PHLDA2, PLCB3, PLCE1, PLOD1, PLOD2, PLOD3, PMS1, PPCS, PRDM10, PRL, PSEN1, PTP4A2, PUM3, RHO, RHOQ, RLIM, RNH1, RNPEP,
RPE, SAMHD1, SARS1, SARS2, SCARA3, SECISBP2L, SEM1, SHBG, SMAD4, SNORD43, SPATS1, SPX, SRI, SRP54, ST20, SUCO, TAAR5, TGM1, TGM2, TGM3, TGM4, TMEM38B, TP53INP1, TRNT1, TWIST1,
TYRP1, UGT2B7, UQCRFS1, VCP, VIPAS39, VPS33B, YJU2B, YME1L1, ZNF224
